Osteonecrosis
Homo sapiens, Harmonizome dataset DISEASES Text-mining Gene-Disease Association Evidence Scores 2025

Death of a bone or part of a bone, either atraumatic or posttraumatic. (Experimental Factor Ontology, EFO_0004259)

Set type: disease
Association: gene-disease associations from automated text-mining of biomedical literature
Measurement: association by text-mining

Genes (562):
TNFSF11, BGLAP, RUNX2, BMP2, ACP5, TNFRSF11B, PTH, CTSK, SOST, FDPS, SP7, NFATC1, SPP1, IL6, TNF, IL1B, TGFB1, DKK1, DCSTAMP, BMP7, IBSP, ESR1, CTNNB1, PTHLH, FGF2,
COL1A1, AKT1, GGPS1, CRP, ALPL, LRP5, IL1A, ACAN, IGF1, PECAM1, ENG, MMP13, ALB, CD34, THY1, CSF1, PPARG, GAPDH, FGF7, COL2A1, NGF, HIF1A, CCK, MTOR, TRAF6,
FGF18, BMP4, NT5E, FOS, PIK3CD, PIK3CG, PIK3CB, MMP9, IL10, CALCR, SERPINE1, PTPRC, FGF5, PIK3CA, FGF16, FGF9, FGF22, FGF20, FGF6, FGF4, FGF3, FGF17, CXCL12, CASP3, FGF8,
FGF10, ASPG, ACTB, IL17A, EMCN, BMP6, CXCL8, SOX9, TNFRSF11A, IFNG, CYP2C8, BCL2, CD4, COL1A2, SPARC, JUN, ALPG, F2, ITGB1, SMAD7, WNT3A, CYP19A1, PTH1R, OCSTAMP, PXDN,
CLCN7, FGF13, PXDNL, CCL2, ALPI, VWF, CD44, IL4, DLX5, PLG, FN1, ATP4A, ATP12A, SMAD5, ANXA5, HBB, GSK3B, CHIT1, ATP6V0D2, ALPP, TLR4, FGF23, MMP3, IL11, CXCR4,
WNT5B, PTGS2, MTHFR, KDR, SRC, SEMA4D, CYP27A1, INS, CSF3, NFKB1, ITGAM, CSF1R, NR3C1, OSCAR, NFKBIA, WNT10B, SATB2, HGF, CD68, CYP3A4, GDF2, TGFB3, STAT3, CCL3, CD9,
EGF, DMP1, CD19, IL2, TP53, CD8A, VCAM1, NOG, MAPK3, NOS3, POMC, MMP2, CD63, CCL5, SIRT1, GPT, ANGPT1, ABCB1, F3, GDF5, BAX, HMOX1, LRP6, EPO, PTEN,
CSF2, RBMS3, CASR, SMAD3, TAC1, ADAMTS5, WNT5A, CA2, PLAT, TCIRG1, IL7, SMURF1, SMAD2, MEPE, IFNA1, TPMT, NELL1, MCAM, COMP, MMP8, ACE, TAF8, ICAM1, IHH, GJA1,
DKK2, EDN1, TMEM235, SERPINC1, NTRK1, DNTT, LEP, CCL18, KLK3, CCN2, PIK3C3, SPRY2, IL3, SEMA3A, IL1RN, IL18, CXCL10, MRC1, ERBB2, ADAMTS3, RHOA, PHEX, COL10A1, TSG101, MYC,
ADAMTS4, SMAD4, CD81, TRPV1, KIT, OGN, FLT1, GLB1, IL13, EIF2AK3, NUDT15, APOB, GNRH1, EGFR, NLRP3, WNT1, FOXO1, SH3YL1, MMP1, POSTN, CASP9, OSTM1, ACE2, CRTAP, ANXA2,
APOA1, PDGFRB, CEP72, NOTCH1, ABL1, GRIN3A, CCND1, BDNF, CCL4, TIMP1, KITLG, TRPV4, ADIPOQ, IL33, BMP1, CD163, FOXP3, IFNA2, BECN1, LRRK1, FABP4, ESR2, PRR4, ITGAV, CYCS,
FASLG, EGFL6, PTK2, TGFB2, NGFR, KL, SFRP1, AXIN1, CEBPA, UGCG, ALCAM, CKM, STAT1, JAG1, ARG1, MAPK8, PSAP, MSX2, FOXO3, ITGB3, CASP1, SELP, DCN, ATRAID, VEGFC,
WNT16, PRG4, IFNB1, NFE2L2, CD86, JAK2, PCNA, HSD11B2, CTSS, TNFRSF1A, GABBR1, CKB, ARG2, CKMT2, CKMT1B, SELE, FGF1, MC2R, MYD88, WNT11, HBG2, TLR2, VTN, PGF, GPX4,
BCL11A, RAP1A, BMP3, KNG1, GREM1, CD38, LTF, MPO, B2M, ELN, HMGCR, SFRP2, IGFBP3, DKK4, IKBKB, RUNX1, ACP1, DNAH8, HIVEP3, ATF4, HNF4A, IFNA5, CTLA4, GYPA, HDAC4,
BGN, PRKACB, PDGFB, SMAD6, JAK1, SDC1, IFNA4, NES, IFNA21, IFNA7, IFNA14, IFNA6, POU5F1, CDKN2A, RELA, CD80, BMPR2, HSD11B1, IFNA16, AR, IFNA8, IFNA10, TEK, MAF, IFNA13,
HBD, SERPINF1, DSPP, TNFSF13B, CHUK, THBD, THBS1, LIF, SLIT1, IFNA17, PPIG, MSX1, PRKACG, AFF4, BCR, PLXNB1, MMUT, SLIT3, TNMD, PDGFRA, PRKACA, ANXA8, WNT4, ZNF667, SOX2,
ETV6, TGFBR1, FRZB, ASPN, KDM6B, HDAC9, BMPR1B, SPI1, APOH, CREB1, PGR, EPAS1, OSM, PDCD4, CD1A, TSC22D3, TNFSF10, CCR2, CDK4, CALM3, CLEC4E, CCR1, TIMP2, BCL2L1, CALML3,
AXIN2, CD274, IDO1, CASP8, RET, CD40, CD1B, NANOG, WNT3, VCL, EFNB2, VEGFB, IL15, CYP3A5, HBS1L, ANKH, GPT2, EZH2, CD40LG, SLC37A3, SHH, CALML4, CALML6, FCGR3B, KEAP1,
CALML5, BNIP3, FCGR3A, CYP2C9, IGF2, CD1C, IL1R1, REN, HMGB1, HBG1, CD1D, CD1E, ITGA5, CYP2D6, SLC39A1, CCR5, PIEZO1, CXCL1, SOX5, MITF, MAPK1, SFRP4, PAX5, DLL4, PARP1,
GDF6, CANX, BCL2L11, LGR4, HEMGN, MYOM2, TLR9, PROM1, LRRC17, FNDC5, IL5, KLF4, CDH5, MSTN, LEF1, A2M, UBXN11, PTK2B, SOD2, IL6R, SMAD9, SIRT3, SERPINF2, KREMEN2, MEF2C,
FOLH1, DHFR2, MAFB, TGIF2, HSPA4, C20orf203, SNX10, MMP7, HERC4, CD79A, AGT, ARNT, CYP17A1, MMP14, BMP5, SMURF2, CDC42, F2RL1, EPHB4, MAP1LC3B, SQSTM1, DHFR, NOX4, GPX7, HLA-DRB1,
CARD16, H3-3B, MMP10, GPX6, TMCC2, TYROBP, FGFR1, SIRT6, GDF7, HP, WNT10A, IRF8, GPX8, GPX5, CYP2C19, GPX2, GPX3, CAMP, FLT4, TLR7, BMPR1A, HSP90AA1, MET, REL, PTGER4,
SPRED1, FOSL2, RHAG, CYP27B1, UGT1A6, ZSWIM9, TGFBR2, WIF1, SLC17A9, XYLT2, AGO2, PSTPIP2
